Gene set: Naive CD8 T Cell Spleen Human
Species: Homo sapiens
Database: Enrichr library CellMarker 2024
Set type: marker genes of a cell type
Resource: http://bio-bigdata.hrbmu.edu.cn/CellMarker/

Genes (9):
LEF1, MYC, NOSIP, RCAN3, SELL, SOCS3, TCF7, TIRAP, TSHZ2
